Organism: Mus musculus
Source: singleCellBase
Tissue: Descending aorta

Markers, PMID 31141696 (3):
Gsn, Lum, Dcn

Cell type: Mesenchymal cells, Descending aorta
Papers: Single-Cell Transcriptional Profiling of Aortic Endothelium Identifies a Hierarchy from Endovascular Progenitors to Differentiated Cells
